Organism: Mus musculus
Source: Mouse Genome Informatics, Mammalian Phenotype annotations of single-gene genotypes

Genes whose perturbation gives this phenotype (17):
- Dlx1 (distal-less homeobox 1): Dlx1<tm1Jlr>/Dlx1<tm1Jlr> PMID:16632068
- Ednra (endothelin receptor type A): Ednra<m1Mhda>/Ednra<m1Mhda> PMID:27671791
- Emx2 (empty spiracles homeobox 2): Emx2<Pdo>/Emx2<+>
- Enpp1 (ectonucleotide pyrophosphatase/phosphodiesterase 1): Enpp1<asj>/Enpp1<asj> PMID:27959908
- Eya1 (EYA transcriptional coactivator and phosphatase 1): Eya1<tm1Rilm>/Eya1<+> PMID:10471511
- Naglu (alpha-N-acetylglucosaminidase (Sanfilippo disease IIIB)): Naglu<tm1Efn>/Naglu<tm1Efn> PMID:17712420
- Nog (noggin): Nog<tm1Amc>/Nog<+> PMID:18096605
- Pou3f4 (POU domain, class 3, transcription factor 4): Pou3f4<tm1Cren>/Y PMID:15574296
- Pou4f3 (POU domain, class 4, transcription factor 3): Pou4f3<tm1.1(HBEGF)Rubel>/Pou4f3<+> PMID:25995473
- Rpl38 (ribosomal protein L38): Rpl38<Ts>/Rpl38<+> PMID:21062742
- Sall1 (spalt like transcription factor 1): Sall1<tm1Mrau>/Sall1<+> PMID:12915476
- Sall4 (spalt like transcription factor 4): Sall4<tm1Brd>/Sall4<+> PMID:17216607
- Scube3 (signal peptide, CUB domain, EGF-like 3): Scube3<m1Mhda>/Scube3<m1Mhda> PMID:27815347
- Six1 (sine oculis-related homeobox 1): Six1<tm1Mair>/Six1<+> PMID:12874121
- Tfap2a (transcription factor AP-2, alpha): Tfap2a<Mhdador>/Tfap2a<+> PMID:15181535
- Tgif1 (TGFB-induced factor homeobox 1): Tgif1<tm1.1Caw>/Tgif1<tm1.1Caw> PMID:23459932
- Tmem43 (transmembrane protein 43): Tmem43<em1Cby>/Tmem43<+> PMID:34050020; Tmem43<em1Cby>/Tmem43<em1Cby> PMID:34050020

Phenotype: conductive hearing loss
progressive hearing loss due to lesions in the external auditory canal or middle ear
Identifier: MP:0004739
Synonyms: abnormal middle-ear sound conduction
Parent terms: is a conductive hearing impairment
